GO term: photoreceptor distal connecting cilium
Species: Homo sapiens
Database: Gene Ontology annotations
Description: The distal region of the photoreceptor connecting cilium is structurally unique to the photoreceptor and is maintained by retina-specific protein, SPATA7, and its interacting partners RPGR and RPGRIP1. It is essential for photoreceptor sensory cilium stability.
Identifier: GO:0120206
Parent terms: is a cellular anatomical structure; part of photoreceptor connecting cilium
Aspect: cellular component
Evidence codes: IBA biological aspect of ancestor; IEA electronic annotation

Genes annotated directly (3):
- NPHP4 (nephrocystin 4): located in, IEA
- RPGRIP1 (RPGR interacting protein 1): located in, IEA
- SPATA7 (spermatogenesis associated 7): is active in, IBA | located in, IEA
